Organism: Homo sapiens
Source: ChEA3, GTEx co-expression library
Content: the 300 genes whose expression follows the factor's most closely across GTEx samples

Co-expressed genes (300):
TSHR FOXE1 IYD NKX2-1 TG LNCNEF SLC26A7 HOOK3 PRTG PAX8 NKX2-1-AS1 ZNF804B RMST LIPG MROH1 LPCAT2 RGL3 ZNF90 INPP5J PKHD1L1 CRYGN SNX1 SLC5A8 PBX4 EPOR
NPNT TPO MIR3907 HIRA SLC26A4 GOLGA8M LINC02036 CPQ HHEX ZBED2 CLN5 IVD KLHL14 LINC01571 SFTA3 DNAAF4 LCN12 SLC12A8 COL23A1 LINC01508 PLEKHH1 PDE8B ZNF737 WDR72 GRK1
KCNJ16 SLC17A5 PRKX RCBTB1 PLVAP ZNF114 LINC01444 PAPOLG ATP13A4 MUC15 SALL4 DEFB131A TMEM243 SLC4A11 CTSB KNSTRN IFT25 GLCCI1 GGT2P MSANTD2 SNX22 TMEM267 PARM1 MHENCR USP49
SPRING1 C16orf89 TPMT PLA2G6 PLA2R1 ENTREP1 GGT3P PCSK2 BMP8A RASSF4 SDC2 LRP2 CPAP ST3GAL1 CALR SEMA3D SLC25A29 SNX5 RAG2 VEGFA LINC00896 GOLGA8Q TMEM147-AS1 KCNC3 APTR
AFF1 DAPK2 ISM1 PDIA3 NEK8 IFT140 MNMIP1 MBD6 TMED4 KATNIP DIO1 AFAP1L2 KDM4B HSP90B1 SLC4A5 LINC01806 FRAS1 PARP8 OR2A1 POLI APLP2 PHF20L1 TCERG1L SCUBE3 RAB11B
IL15 PTPN9 TFF3 DUOX2 TMEM184C PEF1 TMT1A LRP8 MBIP GOLGA8B SLC16A11 TCERG1L-AS1 TRIB1 TMEM50B ZNF182 MPPED2 ITSN2 PABPC1L GMEB2 PPIL2 PKNOX1 TMEM234 FSCN2 TLE6 RPL32P3
MESD TXNL1 GAL3ST3 ZNF148 ZNF254 PCED1A TBL1XR1 ZNF396 RECQL5 IRS1 GLIS3 UST SUCNR1 CROT PLPP3 OR2A42 TRMT9B PPP1R13B PATZ1 PPP6R3 WDR86 SMAD9 ASAH1 IPCEF1 SHISA2
MTERF4 SELENOF GOLGA8A SEC24B-AS1 OSBPL3 AGRN CREB3L2 ZNF701 ARHGAP8 SLC43A3 STX12 HEMK1 ZNF606 ATP8A1 KDM1B CDC50B S100A5 GLIS3-AS1 SORD ZNF551 PFKFB2 SACM1L FLT4 OR11L1 BCAM
LUC7L2 SALL1 CSGALNACT1 PBX2 BMF TSTD1 FREM2 RHPN1 GOLGA8R AMELY RBM19 LINC01948 LINC01886 DDX31 ITFG2 MTCH1 ID4 UBA1 WFDC8 PIGO ZNF93 RAD51-AS1 CPVL SCPEP1 TBL1Y
ANKRD49 MAT2A GFRA2 CCDC57 WDR6 LIPI RIOX2 MARVELD2 KATNAL2 LRP5L SPG11 AKT2 RNF144B ZNF862 TRMO RCBTB2 LINC00336 RBM39 NUDT16L2P LPGAT1 LY6S-AS1 CYTH2 PLEKHG4B PDIA4 LINC00847
FNDC1 NEAT1 HSD17B4 BCL2L11 YY1 PWRN3 ZYG11A ZBTB2 MIR135A2 FGFRL1 CANX GHDC AP1S3 ITPR3 RNF170 EPM2AIP1 ZNF808 DMRT3 RBM23 TFCP2L1 CLK2 CTBP2 RAG1 ZFP62 LINC00106
ATP1A1 ZMIZ1 TMEM80 GGA2 POLM RAP1GAP COL4A3 CRABP1 ALG12 KCNJ15 SLCO2A1 SCNN1A SCARF1 SREK1 NUP93 LINC01519 WDR73 RAB36 TAPBPL ACAD8 ABHD11 UBXN11 MT1F TTC17 ACIN1

Transcription factor: ZNF486 (zinc finger protein 486)
